Disease: hereditary spastic paraplegia 3A
Species: Caenorhabditis elegans
Database: Alliance of Genome Resources disease annotations
Description: A hereditary spastic paraplegia that is characterized by lower limb weakness and spasticity that is generally non-progressive or extremely slow and has material basis in mutation in the ATL1 gene on chromosome 14q22.
Identifier: DOID:0110791
Synonyms: autosomal dominant familial spastic paraplegia 1; autosomal dominant spastic paraplegia 3; autosomal dominant spastic paraplegia type 3; FSP1; spastic paraplegia 3; spastic paraplegia 3A
Parent terms: is a autosomal dominant disease; is a hereditary spastic paraplegia
Evidence codes: IEA electronic annotation

Associated genes (1):
- atln-1 (GB1/RHD3-type G domain-containing protein): implicated via orthology, IEA based on ATL1 (Hsa), atl (Dme)
